sterol transfer activity
Homo sapiens, Harmonizome dataset GO Molecular Function Annotations 2023

Link: http://amigo.geneontology.org/amigo/term/GO:0120015
Set type: molecular function
Association: gene-molecular function associations from curated gene annotations
Measurement: association by literature curation

Genes (20):
- OSBP (oxysterol binding protein)
- STARD5 (StAR related lipid transfer domain containing 5)
- PLTP (phospholipid transfer protein)
- CETP (cholesteryl ester transfer protein)
- ABCG5 (ATP binding cassette subfamily G member 5)
- APOB (apolipoprotein B)
- OSBPL2 (oxysterol binding protein like 2)
- ABCG1 (ATP binding cassette subfamily G member 1)
- APOA1 (apolipoprotein A1)
- APOA2 (apolipoprotein A2)
- MTTP (microsomal triglyceride transfer protein)
- APOA4 (apolipoprotein A4)
- ABCG8 (ATP binding cassette subfamily G member 8)
- GRAMD1B (GRAM domain containing 1B)
- NPC2 (NPC intracellular cholesterol transporter 2)
- GRAMD1A (GRAM domain containing 1A)
- STARD4 (StAR related lipid transfer domain containing 4)
- ABCA1 (ATP binding cassette subfamily A member 1)
- TSPO (translocator protein)
- GRAMD1C (GRAM domain containing 1C)
